Organism: Dictyostelium discoideum
Source: Gene Ontology annotations
Aspect: biological process
Evidence codes: IEA electronic annotation

Genes annotated directly (1):
- DDB_G0287825 (hypothetical protein): involved in, IEA

Further genes annotated to more specific terms (1):
- DDB_G0286429 (hypothetical protein)

GO term: mitochondrial calcium ion transmembrane transport
The process in which a calcium ion (Ca2+) is transported across a mitochondrial membrane, into or out of the mitochondrion.
Identifier: GO:0006851
Synonyms: mitochondrial calcium transport
Parent terms: is a calcium ion transmembrane transport
Child terms with annotated genes: calcium import into the mitochondrion (2)
